Organism: Homo sapiens
Source: miEAA, miRTarBase mature

microRNAs (9):
hsa-miR-1295a hsa-miR-15a-3p hsa-miR-193b-3p hsa-miR-3616-5p hsa-miR-4635 hsa-miR-4670-3p hsa-miR-4717-5p hsa-miR-5704 hsa-miR-573

microRNA set: EPOP
